Organism: Homo sapiens
Source: miEAA, GO Annotations indirect mature (part 1 of 2)

microRNAs (2561):
hsa-miR-4287, hsa-miR-4487, hsa-miR-5047, hsa-miR-452-3p, hsa-miR-2053, hsa-miR-424-5p, hsa-miR-4527, hsa-miR-589-3p, hsa-miR-4533, hsa-miR-4800-5p, hsa-miR-185-3p, hsa-miR-500a-3p, hsa-miR-30e-3p, hsa-miR-664a-3p, hsa-miR-4762-5p, hsa-miR-4529-3p, hsa-miR-9500, hsa-miR-4256, hsa-miR-6750-5p, hsa-miR-6808-3p, hsa-miR-3126-5p, hsa-miR-6126, hsa-miR-1253, hsa-miR-1322, hsa-miR-3192-3p,
hsa-miR-4676-3p, hsa-miR-502-5p, hsa-miR-6754-5p, hsa-miR-3141, hsa-miR-5094, hsa-miR-517a-3p, hsa-miR-6761-5p, hsa-miR-889-3p, hsa-miR-3074-5p, hsa-miR-103a-2-5p, hsa-miR-6075, hsa-miR-6735-3p, hsa-miR-557, hsa-miR-214-5p, hsa-miR-2276-3p, hsa-miR-202-3p, hsa-miR-493-3p, hsa-miR-3186-3p, hsa-miR-1343-5p, hsa-miR-361-3p, hsa-miR-4749-3p, hsa-miR-129-5p, hsa-miR-520c-3p, hsa-miR-422a, hsa-miR-6512-5p,
hsa-miR-4761-5p, hsa-miR-6817-5p, hsa-miR-588, hsa-miR-5580-5p, hsa-miR-1199-5p, hsa-miR-4662a-3p, hsa-miR-3654, hsa-miR-3609, hsa-miR-4313, hsa-miR-6501-5p, hsa-miR-4466, hsa-miR-7156-5p, hsa-miR-125b-2-3p, hsa-miR-4741, hsa-miR-192-3p, hsa-miR-6732-5p, hsa-miR-1282, hsa-miR-4645-5p, hsa-miR-4782-5p, hsa-miR-3674, hsa-miR-6507-3p, hsa-miR-515-3p, hsa-miR-19b-1-5p, hsa-miR-4713-3p, hsa-miR-577,
hsa-miR-449c-5p, hsa-miR-4520-5p, hsa-miR-921, hsa-miR-518d-3p, hsa-miR-6775-3p, hsa-miR-6872-3p, hsa-miR-3192-5p, hsa-miR-3158-3p, hsa-miR-4275, hsa-miR-6867-5p, hsa-miR-550a-3-5p, hsa-miR-1285-5p, hsa-miR-3177-5p, hsa-miR-363-5p, hsa-miR-155-3p, hsa-miR-7152-5p, hsa-miR-4310, hsa-miR-183-3p, hsa-miR-6798-3p, hsa-miR-7152-3p, hsa-miR-2110, hsa-miR-3177-3p, hsa-miR-500b-3p, hsa-miR-5193, hsa-miR-199b-5p,
hsa-miR-3130-5p, hsa-miR-2116-3p, hsa-miR-4450, hsa-miR-3605-3p, hsa-miR-3925-5p, hsa-miR-3919, hsa-miR-4653-3p, hsa-miR-5197-3p, hsa-miR-6786-5p, hsa-miR-5187-5p, hsa-miR-6863, hsa-miR-4802-3p, hsa-miR-503-3p, hsa-miR-6132, hsa-miR-597-3p, hsa-miR-4689, hsa-miR-134-5p, hsa-miR-3978, hsa-miR-1911-3p, hsa-miR-4753-3p, hsa-miR-1270, hsa-miR-595, hsa-miR-3188, hsa-miR-6745, hsa-miR-3935,
hsa-miR-506-5p, hsa-miR-4299, hsa-miR-6748-5p, hsa-miR-1287-5p, hsa-miR-1200, hsa-miR-5589-5p, hsa-miR-15a-3p, hsa-miR-4738-3p, hsa-miR-940, hsa-miR-4745-5p, hsa-miR-4709-5p, hsa-miR-4524a-3p, hsa-miR-6880-5p, hsa-miR-1281, hsa-miR-486-3p, hsa-miR-6858-3p, hsa-miR-4473, hsa-miR-539-3p, hsa-miR-7845-5p, hsa-miR-380-3p, hsa-miR-1299, hsa-miR-548a-3p, hsa-miR-23b-3p, hsa-miR-4737, hsa-miR-150-5p,
hsa-miR-1249-3p, hsa-miR-3152-5p, hsa-miR-96-3p, hsa-miR-1268b, hsa-miR-495-5p, hsa-miR-148b-5p, hsa-miR-4319, hsa-miR-6769b-5p, hsa-miR-4721, hsa-miR-6854-3p, hsa-miR-10a-5p, hsa-miR-135b-3p, hsa-miR-4768-5p, hsa-miR-567, hsa-miR-320e, hsa-miR-4715-3p, hsa-miR-130a-5p, hsa-miR-7844-5p, hsa-miR-371a-3p, hsa-miR-5088-5p, hsa-miR-1258, hsa-miR-1283, hsa-miR-3129-5p, hsa-miR-376a-2-5p, hsa-miR-2681-3p,
hsa-miR-548aq-3p, hsa-miR-3929, hsa-miR-32-5p, hsa-miR-4451, hsa-miR-1908-5p, hsa-miR-3065-3p, hsa-miR-6848-3p, hsa-miR-6859-3p, hsa-miR-598-5p, hsa-miR-6774-5p, hsa-miR-6798-5p, hsa-miR-6503-3p, hsa-miR-4717-5p, hsa-miR-7153-3p, hsa-miR-487b-3p, hsa-miR-449a, hsa-miR-6864-5p, hsa-miR-1255a, hsa-miR-1178-3p, hsa-miR-8070, hsa-miR-371a-5p, hsa-miR-6879-3p, hsa-miR-101-3p, hsa-miR-374a-5p, hsa-miR-6790-5p,
hsa-miR-519d-3p, hsa-miR-6511b-5p, hsa-miR-143-3p, hsa-miR-4512, hsa-miR-224-5p, hsa-miR-651-3p, hsa-miR-4305, hsa-miR-4774-5p, hsa-miR-4649-5p, hsa-miR-6765-5p, hsa-miR-4252, hsa-miR-203a-3p, hsa-miR-6742-3p, hsa-miR-3157-3p, hsa-miR-3173-3p, hsa-miR-409-3p, hsa-miR-133b, hsa-miR-619-5p, hsa-miR-6788-3p, hsa-miR-4693-5p, hsa-miR-3121-5p, hsa-miR-6794-3p, hsa-miR-520d-5p, hsa-miR-629-5p, hsa-miR-452-5p,
hsa-miR-4711-3p, hsa-miR-4740-5p, hsa-miR-3136-3p, hsa-miR-6076, hsa-miR-6871-5p, hsa-miR-550b-3p, hsa-miR-548h-3p, hsa-miR-6829-5p, hsa-miR-6804-5p, hsa-miR-4772-3p, hsa-miR-545-5p, hsa-miR-376c-3p, hsa-miR-7849-3p, hsa-miR-4695-3p, hsa-miR-6718-5p, hsa-miR-1260a, hsa-miR-4279, hsa-miR-3197, hsa-miR-107, hsa-miR-548an, hsa-miR-4428, hsa-miR-6844, hsa-miR-7151-3p, hsa-miR-378a-5p, hsa-miR-6785-3p,
hsa-miR-4763-5p, hsa-miR-4804-5p, hsa-miR-1908-3p, hsa-miR-3942-3p, hsa-miR-5583-3p, hsa-miR-2682-3p, hsa-miR-3657, hsa-miR-382-3p, hsa-miR-4638-3p, hsa-miR-329-5p, hsa-miR-4746-3p, hsa-miR-6726-5p, hsa-miR-219b-3p, hsa-miR-642b-5p, hsa-miR-548ay-3p, hsa-miR-3201, hsa-miR-3908, hsa-miR-23a-3p, hsa-miR-548k, hsa-miR-490-3p, hsa-miR-6088, hsa-miR-4433a-5p, hsa-miR-6716-3p, hsa-miR-520d-3p, hsa-miR-6893-3p,
hsa-miR-6752-5p, hsa-miR-4778-5p, hsa-miR-586, hsa-miR-6722-5p, hsa-miR-548j-3p, hsa-miR-2115-3p, hsa-miR-6840-3p, hsa-miR-3661, hsa-miR-3692-5p, hsa-miR-6849-5p, hsa-miR-214-3p, hsa-miR-1199-3p, hsa-let-7e-5p, hsa-miR-7854-3p, hsa-miR-4724-5p, hsa-miR-548am-3p, hsa-miR-135a-5p, hsa-miR-4441, hsa-miR-633, hsa-miR-551b-3p, hsa-miR-8084, hsa-miR-4731-3p, hsa-miR-4255, hsa-miR-548b-3p, hsa-miR-4509,
hsa-miR-555, hsa-miR-199b-3p, hsa-miR-340-5p, hsa-miR-663b, hsa-miR-4670-3p, hsa-miR-133a-3p, hsa-miR-4430, hsa-miR-891a-3p, hsa-miR-6072, hsa-miR-629-3p, hsa-miR-6081, hsa-miR-4326, hsa-miR-455-5p, hsa-miR-3936, hsa-let-7i-5p, hsa-miR-3943, hsa-miR-5591-5p, hsa-miR-770-5p, hsa-let-7f-2-3p, hsa-miR-4706, hsa-miR-365b-3p, hsa-miR-6869-5p, hsa-miR-6165, hsa-miR-5581-5p, hsa-miR-5000-3p,
hsa-miR-3195, hsa-miR-6845-3p, hsa-miR-6885-3p, hsa-miR-22-3p, hsa-miR-892b, hsa-miR-4460, hsa-miR-93-3p, hsa-miR-3150a-5p, hsa-miR-8064, hsa-miR-624-5p, hsa-miR-4462, hsa-miR-448, hsa-miR-216a-5p, hsa-miR-485-3p, hsa-miR-6768-3p, hsa-miR-543, hsa-miR-6866-3p, hsa-miR-644a, hsa-miR-6806-3p, hsa-miR-5001-5p, hsa-miR-377-5p, hsa-miR-124-5p, hsa-miR-4799-3p, hsa-miR-4443, hsa-miR-556-3p,
hsa-miR-1301-3p, hsa-miR-6873-3p, hsa-miR-8072, hsa-miR-1324, hsa-miR-4306, hsa-miR-887-3p, hsa-miR-6814-3p, hsa-miR-200c-3p, hsa-miR-196b-5p, hsa-miR-548z, hsa-miR-3690, hsa-miR-5590-3p, hsa-miR-6511a-3p, hsa-miR-3190-5p, hsa-miR-890, hsa-miR-4674, hsa-miR-3660, hsa-miR-3939, hsa-miR-6089, hsa-miR-4800-3p, hsa-miR-491-5p, hsa-miR-4755-5p, hsa-miR-518c-3p, hsa-miR-106a-3p, hsa-miR-320c,
hsa-miR-6736-5p, hsa-miR-6871-3p, hsa-miR-1243, hsa-miR-6855-5p, hsa-miR-6509-5p, hsa-miR-564, hsa-miR-1298-3p, hsa-miR-4773, hsa-miR-532-3p, hsa-miR-6739-5p, hsa-miR-330-5p, hsa-miR-4535, hsa-miR-6749-5p, hsa-miR-6853-5p, hsa-miR-378i, hsa-miR-3169, hsa-miR-4470, hsa-miR-3972, hsa-miR-4265, hsa-miR-1537-5p, hsa-miR-4455, hsa-miR-30b-3p, hsa-miR-519d-5p, hsa-miR-328-3p, hsa-miR-7855-5p,
hsa-miR-6502-3p, hsa-miR-3663-5p, hsa-miR-4431, hsa-miR-1228-5p, hsa-miR-3145-3p, hsa-miR-7161-3p, hsa-miR-19a-5p, hsa-miR-10b-5p, hsa-miR-425-3p, hsa-miR-4329, hsa-miR-3689e, hsa-miR-138-5p, hsa-miR-6881-3p, hsa-miR-6766-3p, hsa-miR-3941, hsa-miR-30c-2-3p, hsa-miR-676-3p, hsa-miR-7154-3p, hsa-miR-3928-5p, hsa-miR-6735-5p, hsa-miR-7852-3p, hsa-miR-136-5p, hsa-miR-516a-5p, hsa-miR-4731-5p, hsa-miR-4516,
hsa-miR-135a-3p, hsa-miR-711, hsa-miR-3198, hsa-miR-4758-3p, hsa-miR-4711-5p, hsa-miR-3131, hsa-miR-4685-3p, hsa-miR-324-3p, hsa-miR-450a-1-3p, hsa-miR-4425, hsa-miR-593-3p, hsa-miR-526b-3p, hsa-miR-8066, hsa-miR-6727-3p, hsa-miR-6821-3p, hsa-miR-340-3p, hsa-miR-653-3p, hsa-miR-675-3p, hsa-let-7a-5p, hsa-miR-4486, hsa-miR-425-5p, hsa-miR-5696, hsa-miR-6870-5p, hsa-miR-1260b, hsa-miR-2116-5p,
hsa-miR-4692, hsa-miR-521, hsa-miR-511-5p, hsa-miR-4251, hsa-miR-542-5p, hsa-miR-7978, hsa-miR-2277-5p, hsa-miR-658, hsa-miR-6785-5p, hsa-miR-4649-3p, hsa-let-7d-3p, hsa-miR-6125, hsa-miR-873-3p, hsa-miR-6733-5p, hsa-miR-219b-5p, hsa-miR-4687-3p, hsa-miR-3924, hsa-miR-6788-5p, hsa-miR-200a-3p, hsa-miR-5188, hsa-miR-4754, hsa-miR-484, hsa-miR-1247-3p, hsa-miR-550a-3p, hsa-miR-3115,
hsa-miR-6129, hsa-miR-142-3p, hsa-miR-1468-5p, hsa-miR-6836-5p, hsa-miR-17-3p, hsa-miR-3915, hsa-miR-301b-5p, hsa-miR-4523, hsa-miR-5691, hsa-miR-125b-1-3p, hsa-miR-5707, hsa-miR-3670, hsa-miR-3616-5p, hsa-miR-3680-3p, hsa-miR-6079, hsa-miR-1303, hsa-miR-553, hsa-miR-6895-3p, hsa-miR-4444, hsa-miR-1304-5p, hsa-miR-1179, hsa-miR-92b-5p, hsa-miR-374a-3p, hsa-miR-548s, hsa-miR-523-5p,
hsa-miR-1910-3p, hsa-miR-4426, hsa-miR-4725-5p, hsa-miR-126-5p, hsa-miR-877-5p, hsa-miR-103b, hsa-miR-6070, hsa-miR-3613-5p, hsa-miR-7156-3p, hsa-miR-619-3p, hsa-miR-432-3p, hsa-miR-4722-3p, hsa-miR-432-5p, hsa-miR-6812-5p, hsa-miR-6795-3p, hsa-miR-6783-3p, hsa-miR-128-1-5p, hsa-miR-922, hsa-miR-6861-5p, hsa-miR-605-3p, hsa-miR-122-3p, hsa-miR-6740-5p, hsa-miR-7159-3p, hsa-miR-4479, hsa-miR-6824-5p,
hsa-miR-487a-5p, hsa-miR-4467, hsa-miR-6882-5p, hsa-miR-513b-3p, hsa-miR-5706, hsa-miR-7110-3p, hsa-miR-4524b-3p, hsa-miR-4634, hsa-miR-4447, hsa-miR-518e-5p, hsa-miR-6069, hsa-miR-548h-5p, hsa-miR-501-3p, hsa-miR-6767-3p, hsa-miR-4303, hsa-miR-652-3p, hsa-miR-576-3p, hsa-miR-541-5p, hsa-miR-548v, hsa-miR-1238-3p, hsa-miR-3124-5p, hsa-miR-4440, hsa-miR-141-5p, hsa-miR-620, hsa-miR-203b-3p,
hsa-miR-510-5p, hsa-miR-6839-3p, hsa-miR-1910-5p, hsa-miR-3064-3p, hsa-miR-7155-3p, hsa-miR-4539, hsa-miR-6747-3p, hsa-miR-3677-3p, hsa-miR-221-5p, hsa-miR-4651, hsa-miR-6078, hsa-miR-6507-5p, hsa-miR-4714-5p, hsa-miR-193a-3p, hsa-miR-6068, hsa-miR-6717-5p, hsa-miR-4508, hsa-miR-18a-5p, hsa-miR-4448, hsa-miR-599, hsa-miR-3942-5p, hsa-miR-219a-5p, hsa-miR-548w, hsa-miR-3977, hsa-miR-3174,
hsa-miR-4710, hsa-let-7b-3p, hsa-miR-20a-3p, hsa-miR-3185, hsa-miR-888-5p, hsa-miR-361-5p, hsa-miR-3118, hsa-miR-4661-5p, hsa-miR-193b-5p, hsa-miR-154-5p, hsa-miR-17-5p, hsa-miR-2113, hsa-miR-1185-1-3p, hsa-miR-504-5p, hsa-miR-3683, hsa-miR-34a-5p, hsa-miR-34b-3p, hsa-miR-6890-5p, hsa-miR-4449, hsa-miR-4506, hsa-miR-2467-3p, hsa-miR-4755-3p, hsa-miR-6824-3p, hsa-miR-8071, hsa-miR-6720-3p,
hsa-miR-4291, hsa-miR-6720-5p, hsa-miR-6884-5p, hsa-miR-3146, hsa-miR-6715a-3p, hsa-miR-30c-1-3p, hsa-miR-1251-3p, hsa-miR-8087, hsa-miR-621, hsa-miR-3159, hsa-miR-585-5p, hsa-miR-184, hsa-miR-16-1-3p, hsa-miR-1537-3p, hsa-miR-4695-5p, hsa-miR-554, hsa-miR-1289, hsa-miR-4739, hsa-miR-875-5p, hsa-miR-3117-5p, hsa-let-7g-3p, hsa-miR-483-5p, hsa-miR-8055, hsa-miR-8063, hsa-miR-365a-5p,
hsa-miR-377-3p, hsa-miR-6865-5p, hsa-miR-101-5p, hsa-miR-4795-5p, hsa-miR-520g-5p, hsa-miR-4798-3p, hsa-miR-129-2-3p, hsa-miR-6802-3p, hsa-miR-4759, hsa-miR-548t-5p, hsa-miR-181c-5p, hsa-miR-520g-3p, hsa-miR-4691-3p, hsa-miR-6888-5p, hsa-miR-518a-3p, hsa-miR-617, hsa-miR-451a, hsa-miR-196a-5p, hsa-miR-6514-3p, hsa-miR-6847-5p, hsa-miR-4744, hsa-miR-5697, hsa-miR-548ad-5p, hsa-miR-6860, hsa-miR-5590-5p,
hsa-miR-8056, hsa-miR-4500, hsa-miR-4698, hsa-miR-572, hsa-miR-1264, hsa-miR-30b-5p, hsa-miR-3975, hsa-miR-5571-3p, hsa-miR-6850-3p, hsa-miR-3646, hsa-miR-5571-5p, hsa-miR-299-3p, hsa-miR-3142, hsa-miR-4320, hsa-miR-1293, hsa-miR-7162-5p, hsa-miR-30d-3p, hsa-miR-4436a, hsa-miR-2054, hsa-miR-5586-3p, hsa-miR-1292-5p, hsa-miR-668-5p, hsa-miR-5700, hsa-miR-4716-3p, hsa-miR-369-5p,
hsa-miR-302d-3p, hsa-miR-302c-3p, hsa-miR-4456, hsa-miR-5583-5p, hsa-miR-6799-5p, hsa-miR-224-3p, hsa-miR-1-3p, hsa-miR-483-3p, hsa-miR-4770, hsa-miR-372-5p, hsa-miR-548g-5p, hsa-miR-127-3p, hsa-miR-4725-3p, hsa-miR-6511b-3p, hsa-miR-7151-5p, hsa-miR-3143, hsa-miR-6894-5p, hsa-miR-5585-3p, hsa-miR-4472, hsa-miR-4680-5p, hsa-miR-509-3-5p, hsa-miR-6743-5p, hsa-miR-6508-3p, hsa-miR-4429, hsa-miR-3150a-3p,
hsa-miR-431-3p, hsa-miR-6832-3p, hsa-miR-374b-3p, hsa-miR-4786-5p, hsa-miR-4432, hsa-miR-6753-3p, hsa-miR-4668-5p, hsa-miR-4645-3p, hsa-miR-4697-5p, hsa-miR-938, hsa-miR-6803-5p, hsa-miR-590-3p, hsa-miR-362-5p, hsa-miR-188-3p, hsa-miR-3144-5p, hsa-miR-5003-3p, hsa-miR-5582-3p, hsa-miR-27a-5p, hsa-miR-4728-3p, hsa-miR-1245b-3p, hsa-miR-6890-3p, hsa-miR-6880-3p, hsa-miR-548l, hsa-miR-4482-3p, hsa-miR-1279,
hsa-miR-1185-2-3p, hsa-miR-602, hsa-miR-4776-5p, hsa-miR-887-5p, hsa-miR-6872-5p, hsa-let-7a-3p, hsa-miR-186-3p, hsa-miR-6780b-3p, hsa-miR-616-3p, hsa-miR-6830-5p, hsa-miR-30c-5p, hsa-miR-5694, hsa-miR-5007-3p, hsa-miR-6777-3p, hsa-miR-3155b, hsa-miR-638, hsa-miR-6727-5p, hsa-miR-449c-3p, hsa-miR-4314, hsa-miR-215-3p, hsa-miR-181a-5p, hsa-miR-4635, hsa-miR-140-5p, hsa-miR-6823-5p, hsa-miR-337-5p,
hsa-miR-576-5p, hsa-miR-625-3p, hsa-miR-216b-5p, hsa-miR-92a-3p, hsa-miR-6789-3p, hsa-miR-548at-5p, hsa-miR-653-5p, hsa-miR-2682-5p, hsa-miR-1294, hsa-miR-4289, hsa-miR-539-5p, hsa-miR-6764-3p, hsa-miR-1271-3p, hsa-miR-548ay-5p, hsa-miR-4316, hsa-miR-6866-5p, hsa-miR-4637, hsa-miR-206, hsa-miR-1469, hsa-miR-509-5p, hsa-miR-7974, hsa-miR-6884-3p, hsa-miR-411-3p, hsa-miR-3655, hsa-miR-4697-3p,
hsa-miR-548as-5p, hsa-miR-365a-3p, hsa-miR-4775, hsa-miR-660-3p, hsa-miR-5692b, hsa-miR-4519, hsa-miR-1250-3p, hsa-miR-4254, hsa-miR-139-5p, hsa-miR-4727-5p, hsa-miR-7113-5p, hsa-miR-451b, hsa-miR-590-5p, hsa-miR-1296-3p, hsa-miR-493-5p, hsa-miR-1277-5p, hsa-miR-7851-3p, hsa-miR-6778-3p, hsa-miR-6724-5p, hsa-miR-4675, hsa-miR-1267, hsa-miR-606, hsa-miR-4707-3p, hsa-miR-181d-3p, hsa-miR-3677-5p,
hsa-miR-5579-3p, hsa-miR-1229-5p, hsa-miR-4283, hsa-miR-639, hsa-miR-3127-3p, hsa-miR-4712-3p, hsa-miR-520f-3p, hsa-miR-6744-5p, hsa-miR-10a-3p, hsa-miR-7159-5p, hsa-miR-2117, hsa-miR-199a-3p, hsa-miR-4485-5p, hsa-miR-378a-3p, hsa-miR-3616-3p, hsa-miR-3681-5p, hsa-miR-1244, hsa-miR-6874-5p, hsa-miR-6808-5p, hsa-miR-891a-5p, hsa-miR-4682, hsa-miR-335-3p, hsa-miR-4787-5p, hsa-miR-4477a, hsa-miR-5191,
hsa-miR-6499-5p, hsa-miR-6883-5p, hsa-miR-1262, hsa-miR-4488, hsa-miR-6831-5p, hsa-miR-6779-3p, hsa-miR-6853-3p, hsa-miR-4457, hsa-miR-622, hsa-miR-5010-5p, hsa-miR-6734-3p, hsa-miR-6731-3p, hsa-miR-4776-3p, hsa-miR-18b-3p, hsa-miR-4646-5p, hsa-miR-1202, hsa-miR-548aj-5p, hsa-miR-4308, hsa-miR-34a-3p, hsa-miR-758-5p, hsa-miR-6503-5p, hsa-miR-1178-5p, hsa-miR-3168, hsa-miR-6732-3p, hsa-miR-5006-5p,
hsa-miR-196a-3p, hsa-miR-6838-5p, hsa-miR-548b-5p, hsa-miR-3622b-3p, hsa-miR-6883-3p, hsa-miR-4750-5p, hsa-miR-6796-3p, hsa-miR-4709-3p, hsa-miR-5693, hsa-miR-6749-3p, hsa-miR-3180-5p, hsa-miR-548ao-5p, hsa-miR-1307-3p, hsa-miR-1227-5p, hsa-miR-3689a-5p, hsa-miR-519e-3p, hsa-miR-6876-5p, hsa-miR-5689, hsa-miR-3927-5p, hsa-miR-6752-3p, hsa-miR-6757-3p, hsa-miR-7158-5p, hsa-miR-1306-5p, hsa-miR-6856-5p, hsa-miR-5587-3p,
hsa-miR-1290, hsa-miR-381-3p, hsa-miR-5699-3p, hsa-miR-4330, hsa-miR-454-5p, hsa-miR-3916, hsa-miR-4644, hsa-let-7e-3p, hsa-miR-6130, hsa-miR-1296-5p, hsa-miR-4636, hsa-miR-6813-3p, hsa-miR-4278, hsa-miR-3163, hsa-miR-6846-3p, hsa-miR-4791, hsa-miR-4501, hsa-miR-5585-5p, hsa-miR-4742-5p, hsa-miR-4687-5p, hsa-miR-6811-3p, hsa-miR-3160-5p, hsa-miR-517-5p, hsa-miR-371b-3p, hsa-miR-4302,
hsa-miR-4708-5p, hsa-miR-601, hsa-miR-4286, hsa-miR-19b-3p, hsa-miR-3160-3p, hsa-miR-885-5p, hsa-miR-4640-5p, hsa-miR-4718, hsa-miR-744-5p, hsa-miR-431-5p, hsa-miR-374b-5p, hsa-miR-6791-3p, hsa-miR-2392, hsa-miR-580-3p, hsa-miR-6847-3p, hsa-miR-3621, hsa-miR-3171, hsa-miR-513b-5p, hsa-miR-4494, hsa-miR-526a-5p, hsa-miR-505-5p, hsa-miR-758-3p, hsa-miR-5739, hsa-miR-4434, hsa-miR-4504,
hsa-miR-4259, hsa-miR-4684-5p, hsa-miR-4774-3p, hsa-miR-379-5p, hsa-miR-6893-5p, hsa-miR-548am-5p, hsa-miR-4418, hsa-miR-5582-5p, hsa-let-7a-2-3p, hsa-miR-218-2-3p, hsa-miR-193b-3p, hsa-miR-3191-5p, hsa-miR-33a-3p, hsa-miR-4492, hsa-miR-3181, hsa-miR-4665-3p, hsa-miR-4676-5p, hsa-miR-149-5p, hsa-miR-148a-3p, hsa-miR-548x-3p, hsa-miR-6505-5p, hsa-miR-623, hsa-miR-544a, hsa-miR-19b-2-5p, hsa-miR-549a-3p,
hsa-miR-3606-5p, hsa-miR-4790-5p, hsa-miR-548ak, hsa-miR-642b-3p, hsa-miR-506-3p, hsa-miR-1306-3p, hsa-miR-4639-3p, hsa-miR-6864-3p, hsa-miR-373-3p, hsa-miR-3189-3p, hsa-miR-6737-5p, hsa-miR-376b-5p, hsa-miR-3150b-3p, hsa-miR-4743-3p, hsa-miR-1343-3p, hsa-miR-382-5p, hsa-miR-4531, hsa-miR-3187-3p, hsa-miR-4793-3p, hsa-miR-548i, hsa-miR-548aw, hsa-miR-2114-3p, hsa-miR-6762-5p, hsa-miR-211-3p, hsa-miR-331-5p,
hsa-miR-520e-3p, hsa-miR-409-5p, hsa-miR-6776-3p, hsa-miR-8053, hsa-miR-200b-3p, hsa-miR-378g, hsa-miR-6829-3p, hsa-miR-548n, hsa-miR-6743-3p, hsa-miR-4760-3p, hsa-miR-30a-3p, hsa-miR-222-3p, hsa-miR-33a-5p, hsa-miR-1180-3p, hsa-miR-1224-3p, hsa-miR-628-3p, hsa-miR-618, hsa-miR-3909, hsa-miR-548f-3p, hsa-miR-6810-3p, hsa-miR-8083, hsa-miR-146a-3p, hsa-miR-370-3p, hsa-miR-3140-3p, hsa-miR-4659b-5p,
hsa-miR-6815-3p, hsa-miR-335-5p, hsa-miR-5692c, hsa-miR-1269b, hsa-miR-137-3p, hsa-miR-3162-3p, hsa-miR-632, hsa-miR-5591-3p, hsa-miR-1236-3p, hsa-miR-4999-3p, hsa-miR-1185-5p, hsa-miR-4671-5p, hsa-miR-708-5p, hsa-miR-106b-3p, hsa-miR-552-5p, hsa-miR-6783-5p, hsa-miR-6084, hsa-miR-3157-5p, hsa-miR-4284, hsa-miR-4777-3p, hsa-miR-6515-3p, hsa-miR-657, hsa-miR-3671, hsa-miR-338-5p, hsa-miR-6787-3p,
hsa-miR-23b-5p, hsa-miR-4262, hsa-miR-7154-5p, hsa-miR-6779-5p, hsa-miR-3161, hsa-miR-6766-5p, hsa-miR-411-5p, hsa-miR-92b-3p, hsa-miR-433-3p, hsa-miR-4730, hsa-miR-6814-5p, hsa-miR-4485-3p, hsa-miR-582-3p, hsa-miR-548o-5p, hsa-miR-30d-5p, hsa-miR-1225-5p, hsa-miR-5196-3p, hsa-miR-29b-1-5p, hsa-miR-4435, hsa-miR-7975, hsa-miR-6867-3p, hsa-miR-6780b-5p, hsa-miR-6758-3p, hsa-miR-378c, hsa-miR-3662,
hsa-miR-6887-3p, hsa-miR-212-3p, hsa-miR-4699-5p, hsa-miR-4772-5p, hsa-miR-6841-3p, hsa-miR-670-5p, hsa-miR-762, hsa-miR-3605-5p, hsa-miR-190a-5p, hsa-miR-3064-5p, hsa-miR-3921, hsa-miR-105-3p, hsa-miR-6827-3p, hsa-miR-1269a, hsa-miR-3691-3p, hsa-miR-200b-5p, hsa-miR-6090, hsa-miR-4655-3p, hsa-miR-1288-5p, hsa-miR-6817-3p, hsa-miR-6763-5p, hsa-miR-634, hsa-miR-203a-5p, hsa-miR-6841-5p, hsa-miR-4756-5p,
hsa-miR-3180, hsa-miR-548av-5p, hsa-miR-548g-3p, hsa-miR-132-3p, hsa-miR-660-5p, hsa-miR-7843-3p, hsa-miR-3189-5p, hsa-miR-550b-2-5p, hsa-miR-510-3p, hsa-miR-4728-5p, hsa-miR-4694-5p, hsa-miR-6839-5p, hsa-miR-4534, hsa-miR-4266, hsa-miR-3119, hsa-miR-133a-5p, hsa-miR-613, hsa-miR-548e-3p, hsa-miR-412-3p, hsa-miR-3606-3p, hsa-miR-4748, hsa-miR-583, hsa-miR-8089, hsa-miR-485-5p, hsa-miR-205-3p,
hsa-miR-1288-3p, hsa-miR-511-3p, hsa-miR-203b-5p, hsa-miR-942-5p, hsa-miR-302a-3p, hsa-miR-1183, hsa-miR-296-5p, hsa-miR-592, hsa-miR-217-5p, hsa-miR-5699-5p, hsa-miR-4673, hsa-miR-154-3p, hsa-miR-664a-5p, hsa-miR-3176, hsa-miR-6771-5p, hsa-miR-5681a, hsa-miR-8485, hsa-miR-4666a-5p, hsa-miR-5006-3p, hsa-miR-23a-5p, hsa-miR-6861-3p, hsa-miR-935, hsa-miR-223-3p, hsa-miR-6828-5p, hsa-miR-1587,
hsa-miR-512-3p, hsa-miR-3124-3p, hsa-miR-548ag, hsa-miR-320a-3p, hsa-miR-4438, hsa-miR-195-3p, hsa-miR-26a-2-3p, hsa-miR-29c-5p, hsa-miR-6812-3p, hsa-miR-4464, hsa-miR-5584-3p, hsa-miR-6738-3p, hsa-miR-3940-3p, hsa-miR-1284, hsa-miR-6741-3p, hsa-miR-4787-3p, hsa-miR-3913-5p, hsa-miR-496, hsa-miR-4745-3p, hsa-miR-6799-3p, hsa-miR-6873-5p, hsa-miR-6794-5p, hsa-miR-95-5p, hsa-miR-1912-3p, hsa-miR-4633-5p,
hsa-miR-192-5p, hsa-miR-499a-5p, hsa-miR-1197, hsa-miR-8052, hsa-miR-378b, hsa-miR-5093, hsa-miR-675-5p, hsa-miR-205-5p, hsa-miR-6764-5p, hsa-miR-5194, hsa-miR-8080, hsa-miR-4704-5p, hsa-miR-3918, hsa-miR-4268, hsa-miR-6816-3p, hsa-miR-6815-5p, hsa-miR-4433a-3p, hsa-miR-7106-3p, hsa-miR-518c-5p, hsa-miR-5002-5p, hsa-miR-5195-5p, hsa-miR-6800-3p, hsa-miR-4657, hsa-miR-6811-5p, hsa-miR-4290,
hsa-miR-34c-5p, hsa-miR-130a-3p, hsa-miR-6838-3p, hsa-miR-429, hsa-miR-939-5p, hsa-miR-676-5p, hsa-miR-148b-3p, hsa-miR-26b-5p, hsa-miR-4474-5p, hsa-miR-5685, hsa-miR-181a-2-3p, hsa-miR-188-5p, hsa-miR-105-5p, hsa-miR-6754-3p, hsa-miR-1825, hsa-miR-6124, hsa-miR-3129-3p, hsa-miR-6499-3p, hsa-miR-24-1-5p, hsa-miR-1238-5p, hsa-miR-5089-3p, hsa-miR-4790-3p, hsa-miR-769-3p, hsa-miR-4712-5p, hsa-miR-873-5p,
hsa-miR-497-3p, hsa-miR-654-5p, hsa-miR-95-3p, hsa-let-7b-5p, hsa-miR-6819-3p, hsa-miR-3713, hsa-miR-519c-3p, hsa-miR-558, hsa-miR-130b-5p, hsa-miR-4779, hsa-miR-520h, hsa-miR-4723-5p, hsa-miR-1247-5p, hsa-miR-4707-5p, hsa-miR-760, hsa-miR-1208, hsa-miR-1205, hsa-miR-767-5p, hsa-miR-3202, hsa-miR-339-5p, hsa-miR-6513-5p, hsa-miR-4666b, hsa-let-7i-3p, hsa-miR-6822-3p, hsa-miR-1271-5p,
hsa-miR-181d-5p, hsa-miR-3912-3p, hsa-miR-3685, hsa-miR-5009-5p, hsa-miR-6802-5p, hsa-miR-645, hsa-miR-4701-3p, hsa-miR-4293, hsa-miR-6769a-3p, hsa-miR-1193, hsa-miR-4705, hsa-miR-4771, hsa-miR-597-5p, hsa-miR-718, hsa-miR-6827-5p, hsa-miR-4752, hsa-miR-6895-5p, hsa-miR-3196, hsa-miR-4261, hsa-miR-383-5p, hsa-miR-181a-3p, hsa-miR-491-3p, hsa-miR-4703-3p, hsa-miR-6891-5p, hsa-miR-3135a,
hsa-miR-4475, hsa-miR-6134, hsa-miR-4257, hsa-miR-5196-5p, hsa-miR-325, hsa-miR-524-5p, hsa-miR-664b-5p, hsa-miR-92a-2-5p, hsa-miR-891b, hsa-miR-6504-3p, hsa-miR-5007-5p, hsa-miR-548a-5p, hsa-miR-670-3p, hsa-miR-6834-5p, hsa-miR-4525, hsa-miR-145-5p, hsa-miR-1272, hsa-miR-7-5p, hsa-miR-378d, hsa-miR-6734-5p, hsa-miR-6755-5p, hsa-miR-3974, hsa-miR-888-3p, hsa-miR-6765-3p, hsa-miR-4641,
hsa-miR-6868-3p, hsa-miR-4694-3p, hsa-miR-4691-5p, hsa-miR-4757-3p, hsa-miR-5011-3p, hsa-miR-488-3p, hsa-miR-15b-5p, hsa-miR-582-5p, hsa-miR-4482-5p, hsa-miR-624-3p, hsa-miR-4477b, hsa-miR-516b-5p, hsa-miR-6795-5p, hsa-miR-1246, hsa-miR-3170, hsa-miR-3167, hsa-miR-574-5p, hsa-miR-548ax, hsa-miR-5002-3p, hsa-miR-492, hsa-miR-1295a, hsa-miR-6774-3p, hsa-miR-611, hsa-miR-8068, hsa-miR-92a-1-5p

microRNA set: protein binding (GO:0005515)
